# systemic lupus erythematosus related to C4A

Organism: Homo sapiens
Source: GenCC gene-disease validity submissions

Genes (1):
- C4A (complement C4A (Chido/Rodgers blood group)): moderate (autosomal recessive, ClinGen) PMID:7481564 PMID:10529130

Identifier: MONDO:0700323
